Gene list: TG(14:1(9Z)/18:4(6Z,9Z,12Z,15Z)/20:5(5Z,8Z,11Z,14Z,17Z))
Species: Homo sapiens
Database: Harmonizome dataset HMDB Metabolites of Enzymes
Link: http://www.hmdb.ca/metabolites/HMDB48295
Set type: metabolite
Association: protein-metabolite associations by manual literature curation
Measurement: association by literature curation

Genes (34):
- CEL (carboxyl ester lipase)
- APOE (apolipoprotein E)
- LIPA (lipase A, lysosomal acid type)
- PLB1 (phospholipase B1)
- PNPLA4 (patatin like domain 4, phospholipase and triacylglycerol lipase)
- P4HB (prolyl 4-hydroxylase subunit beta)
- DGAT2 (diacylglycerol O-acyltransferase 2)
- LIPG (lipase G, endothelial type)
- CPT2 (carnitine palmitoyltransferase 2)
- CD36 (CD36 molecule (CD36 blood group))
- APOA1 (apolipoprotein A1)
- CES1 (carboxylesterase 1)
- APOA4 (apolipoprotein A4)
- CPT1B (carnitine palmitoyltransferase 1B)
- CETP (cholesteryl ester transfer protein)
- PNPLA3 (patatin like domain 3, 1-acylglycerol-3-phosphate O-acyltransferase)
- PNLIPRP1 (pancreatic lipase related protein 1)
- MTTP (microsomal triglyceride transfer protein)
- LIPE (lipase E, hormone sensitive type)
- PNLIP (pancreatic lipase)
- APOC3 (apolipoprotein C3)
- APOB (apolipoprotein B)
- SLC27A1 (solute carrier family 27 member 1)
- LIPC (lipase C, hepatic type)
- PNLIPRP2 (pancreatic lipase related protein 2 (gene/pseudogene))
- APOA5 (apolipoprotein A5)
- MOGAT1 (monoacylglycerol O-acyltransferase 1)
- MOGAT2 (monoacylglycerol O-acyltransferase 2)
- LIPF (lipase F, gastric type)
- MGLL (monoglyceride lipase)
- MOGAT3 (monoacylglycerol O-acyltransferase 3)
- CPT1A (carnitine palmitoyltransferase 1A)
- LPL (lipoprotein lipase)
- DGAT1 (diacylglycerol O-acyltransferase 1)
